Phenotype: aconitate hydratase activity
Species: Danio rerio
Database: ZFIN single-gene phenotypes, by affected structure or process
Description: Catalysis of the reaction: citrate = isocitrate. The reaction occurs in two steps: (1) citrate = cis-aconitate + H2O, (2) cis-aconitate + H2O = isocitrate. This reaction is the interconversion of citrate and isocitrate via the labile, enzyme-bound intermediate cis-aconitate. Water is removed from one part of the citrate molecule and added back to a different atom to form isocitrate.
Identifier: GO:0003994
Synonyms: aconitase activity
Parent terms: is a hydro-lyase activity
Aspect: molecular function

Genes whose perturbation gives this phenotype (2):
- ciao3 (cytosolic iron-sulfur assembly component 3): (decreased efficacy) narfl<ihb166/ihb166> ZDB-PUB-191106-7; (decreased efficacy) narfl<ihb379/ihb379> ZDB-PUB-191106-7
- glrx3 (glutaredoxin 3): (decreased process quality) WT + MO1-glrx3 ZDB-PUB-130502-15
